# regulation of cell junction assembly

Organism: Mus musculus
Source: Gene Ontology annotations
Aspect: biological process
Further genes annotated only to more specific terms: 310
Evidence codes: IBA biological aspect of ancestor; IEA electronic annotation; ISO sequence orthology; ISS sequence or structural similarity

Any process that modulates the frequency, rate or extent of cell junction assembly.

Genes annotated directly (7):
- Tjp1 (tight junction protein 1): involved in, ISO
- Rock1 (Rho-associated coiled-coil containing protein kinase 1): involved in, IBA
- Rapgef1 (Rap guanine nucleotide exchange factor (GEF) 1): involved in, ISO
- Rap1a (Rap1a member of RAS oncogene family): involved in, ISS; IEA; ISO
- Rapgef2 (Rap guanine nucleotide exchange factor (GEF) 2): involved in, ISS; IEA; ISO
- Rap1b (RAS related protein 1b): involved in, ISS; IEA
- Rock2 (Rho-associated coiled-coil containing protein kinase 2): involved in, IBA

Identifier: GO:1901888
Parent terms: is a regulation of cellular component biogenesis; is a regulation of cellular component organization
Regulates: regulates cell junction assembly
Child terms with annotated genes: regulation of synapse assembly (210); regulation of cell-substrate junction assembly (75); negative regulation of cell junction assembly (43); positive regulation of cell junction assembly (116); regulation of gap junction assembly (10); regulation of bicellular tight junction assembly (27)
